Organism: Homo sapiens
Source: miEAA, miRTarBase mature

microRNAs (13):
hsa-miR-1207-5p, hsa-miR-134-3p, hsa-miR-146b-3p, hsa-miR-1909-3p, hsa-miR-3648, hsa-miR-4763-3p, hsa-miR-486-3p, hsa-miR-5090, hsa-miR-6721-5p, hsa-miR-6722-3p, hsa-miR-6775-5p, hsa-miR-6789-3p, hsa-miR-744-5p

microRNA set: C1orf229
